Agitation
Homo sapiens, Human Phenotype Ontology gene annotations

A state of excessive motor activity that is associated with mental distress or a feeling of substantial unease or inner tension. Distinguished from restlessness by the increased level of emotional distress and negative intensity of the experience. Agitation has a significant level of physical activity that is typically threatening to the self or others.

Identifier: HP:0000713
Synonyms: Psychomotor agitation
Parent terms: is a Abnormally increased volition

Genes with this phenotype in their diseases (84):
- FDXR (ferredoxin reductase): multiple mitochondrial dysfunctions syndrome 9B (OMIM:620887, 1/1)
- UCP2 (uncoupling protein 2): Hyperinsulinism due to UCP2 deficiency (ORPHA:276556, frequent)
- DEAF1 (DEAF1 transcription factor): intellectual disability-epilepsy-extrapyramidal syndrome (OMIM:617171, 3/3); Intellectual disability-epilepsy-extrapyramidal syndrome (ORPHA:468620, occasional)
- ADA2 (adenosine deaminase 2): deficiency of adenosine deaminase 2 (OMIM:615688)
- ZFX (zinc finger protein X-linked): intellectual developmental disorder, X-linked, syndromic 37 (OMIM:301118, 1/18)
- PRKAR1A (protein kinase cAMP-dependent type I regulatory subunit alpha): pigmented nodular adrenocortical disease, primary, 1 (OMIM:610489)
- ATP6V0A1 (ATPase H+ transporting V0 subunit a1): developmental and epileptic encephalopathy 104 (OMIM:619970, 1/2)
- ADCY5 (adenylate cyclase 5): neurodevelopmental disorder with hyperkinetic movements and dyskinesia (OMIM:619651, 1/2)
- PAK3 (p21 (RAC1) activated kinase 3): intellectual developmental disorder, X-linked 30 (OMIM:300558, 2/5)
- WAC (WW domain containing adaptor with coiled-coil): DeSanto-Shinawi syndrome due to WAC point mutation (OMIM:616708)
- TMEM67 (transmembrane protein 67): Senior-Boichis syndrome (ORPHA:84081, occasional)
- LRRK2 (leucine rich repeat kinase 2): Hereditary late-onset Parkinson disease (ORPHA:411602, occasional); Young-onset Parkinson disease (ORPHA:2828, very rare)
- MECP2 (methyl-CpG binding protein 2): Atypical Rett syndrome (ORPHA:3095, very frequent); Rett syndrome (ORPHA:778, occasional)
- HTRA2 (HtrA serine peptidase 2): Young-onset Parkinson disease (ORPHA:2828, very rare)
- PARK7 (Parkinsonism associated deglycase): Young-onset Parkinson disease (ORPHA:2828, very rare)
- HNF1A (HNF1 homeobox A): Hyperinsulinism due to HNF1A deficiency (ORPHA:324575, frequent)
- NDST1 (N-deacetylase and N-sulfotransferase 1): intellectual developmental disorder, autosomal recessive 46 (OMIM:616116)
- TRANK1 (tetratricopeptide repeat and ankyrin repeat containing 1): Kleine-Levin syndrome (ORPHA:33543, frequent)
- PSEN2 (presenilin 2): Early-onset autosomal dominant Alzheimer disease (ORPHA:1020, very frequent)
- KCNJ11 (potassium inwardly rectifying channel subfamily J member 11): Autosomal dominant hyperinsulinism due to Kir6.2 deficiency (ORPHA:276580, frequent)
- HTT (huntingtin): Huntington disease (ORPHA:399, frequent); Lopes-Maciel-Rodan syndrome (OMIM:617435, 1/1)
- H4C5 (H4 clustered histone 5): Tessadori-Van Haaften neurodevelopmental syndrome 3 (OMIM:619950, 1/17)
- GLS (glutaminase): infantile cataract, skin abnormalities, glutamate excess, and impaired intellectual development (OMIM:618339, 1/1)
- NAGS (N-acetylglutamate synthase): Hyperammonemia due to N-acetylglutamate synthase deficiency (ORPHA:927, occasional)
- MED13L (mediator complex subunit 13L): Developmental delay-facial dysmorphism syndrome due to MED13L deficiency (ORPHA:369891, occasional)
- CDKL5 (cyclin dependent kinase like 5): Atypical Rett syndrome (ORPHA:3095, very frequent)
- TSHR (thyroid stimulating hormone receptor): Familial gestational hyperthyroidism (ORPHA:99819, frequent); Familial hyperthyroidism due to mutations in TSH receptor (ORPHA:424, frequent)
- EIF2S3 (eukaryotic translation initiation factor 2 subunit gamma): MEHMO syndrome (ORPHA:85282, frequent)
- ABCC8 (ATP binding cassette subfamily C member 8): Autosomal dominant hyperinsulinism due to SUR1 deficiency (ORPHA:276575, frequent)
- BRAT1 (BRCA1 associated ATM activator 1): neurodevelopmental disorder with cerebellar atrophy and with or without seizures (OMIM:618056)
- MARK2 (microtubule affinity regulating kinase 2): autosomal dominant intellectual developmental disorder 76 (OMIM:621285, 1/1)
- GCSH (glycine cleavage system protein H): multiple mitochondrial dysfunctions syndrome 7 (OMIM:620423, 1/1)
- GNS (glucosamine (N-acetyl)-6-sulfatase): mucopolysaccharidosis type 3D (OMIM:252940, 1/3)
- PTS (6-pyruvoyltetrahydropterin synthase): 6-pyruvoyl-tetrahydropterin synthase deficiency (ORPHA:13, occasional)
- SPTBN1 (spectrin beta, non-erythrocytic 1): developmental delay, impaired speech, and behavioral abnormalities (OMIM:619475, 1/29)
- EIF4G1 (eukaryotic translation initiation factor 4 gamma 1): Hereditary late-onset Parkinson disease (ORPHA:411602, occasional)
- GNAS (GNAS complex locus): ACTH-independent macronodular adrenal hyperplasia 1 (OMIM:219080)
- ACAT1 (acetyl-CoA acetyltransferase 1): Beta-ketothiolase deficiency (ORPHA:134, occasional)
- CYP27A1 (cytochrome P450 family 27 subfamily A member 1): Cerebrotendinous xanthomatosis (ORPHA:909, occasional)
- PSEN1 (presenilin 1): Early-onset autosomal dominant Alzheimer disease (ORPHA:1020, very frequent)
- DNAJC13 (DnaJ heat shock protein family (Hsp40) member C13): Hereditary late-onset Parkinson disease (ORPHA:411602, occasional)
- PINK1 (PTEN induced kinase 1): Young-onset Parkinson disease (ORPHA:2828, very rare)
- SLC2A3 (solute carrier family 2 member 3): Huntington disease (ORPHA:399, frequent)
- DNAJC6 (DnaJ heat shock protein family (Hsp40) member C6): Young-onset Parkinson disease (ORPHA:2828, very rare)
- FMR1 (fragile X messenger ribonucleoprotein 1): Fragile X-associated tremor/ataxia syndrome (ORPHA:93256, frequent)
- VPS35 (VPS35 retromer complex component): Hereditary late-onset Parkinson disease (ORPHA:411602, occasional)
- IGF1R (insulin like growth factor 1 receptor): growth delay due to insulin-like growth factor I resistance (OMIM:270450, 1/4)
- APP (amyloid beta precursor protein): Early-onset autosomal dominant Alzheimer disease (ORPHA:1020, very frequent)
- CACNA1A (calcium voltage-gated channel subunit alpha1 A): migraine, familial hemiplegic, 1 (OMIM:141500)
- KIF11 (kinesin family member 11): microcephaly with or without chorioretinopathy, lymphedema, or impaired intellectual development (OMIM:152950, occasional)
- LSS (lanosterol synthase): alopecia-intellectual disability syndrome 4 (OMIM:618840, 1/11)
- COX10 (cytochrome c oxidase assembly factor heme A:farnesyltransferase COX10): mitochondrial complex IV deficiency, nuclear type 3 (OMIM:619046, 1/1)
- HNF4A (hepatocyte nuclear factor 4 alpha): Congenital hyperinsulinism due to HNF4A deficiency (ORPHA:263455, very frequent)
- GRN (granulin precursor): GRN-related frontotemporal lobar degeneration with Tdp43 inclusions (OMIM:607485)
- SORL1 (sortilin related receptor 1): Early-onset autosomal dominant Alzheimer disease (ORPHA:1020, very frequent)
- SUOX (sulfite oxidase): isolated sulfite oxidase deficiency (OMIM:272300, 1/1)
- PODXL (podocalyxin like): Young-onset Parkinson disease (ORPHA:2828, very rare)
- ALAD (aminolevulinate dehydratase): Porphyria due to ALA dehydratase deficiency (ORPHA:100924, occasional)
- SATB1 (SATB homeobox 1): KOHLSCHUTTER-TONZ SYNDROME-LIKE (OMIM:619229, 2/25)
- VPS13C (vacuolar protein sorting 13 homolog C): Young-onset Parkinson disease (ORPHA:2828, very rare)
- ECE1 (endothelin converting enzyme 1): Hirschsprung disease, cardiac defects, and autonomic dysfunction (OMIM:613870, 1/1)
- UBR5 (ubiquitin protein ligase E3 component n-recognin 5): neurodevelopmental disorder with speech delay and behavioral abnormalities (OMIM:621372, 2/2)
- DCDC2 (doublecortin domain containing 2): Senior-Boichis syndrome (ORPHA:84081, occasional)
- INPP4A (inositol polyphosphate-4-phosphatase type I A): neurodevelopmental disorder with growth impairment, quadriparesis, and poor or absent speech (OMIM:621354, 2/2)
- GIGYF2 (GRB10 interacting GYF protein 2): Hereditary late-onset Parkinson disease (ORPHA:411602, occasional)
- NTNG1 (netrin G1): Atypical Rett syndrome (ORPHA:3095, very frequent)
- TREM2 (triggering receptor expressed on myeloid cells 2): Early-onset autosomal dominant Alzheimer disease (ORPHA:1020, very frequent)
- SYT1 (synaptotagmin 1): Infantile hypotonia-oculomotor anomalies-hyperkinetic movements-developmental delay syndrome (ORPHA:522077, occasional)
- KDM6B (lysine demethylase 6B): neurodevelopmental disorder with coarse facies and mild distal skeletal abnormalities (OMIM:618505, 1/1)
- SPAST (spastin): hereditary spastic paraplegia 4 (OMIM:182601)
- DCX (doublecortin): Lissencephaly type 1 due to doublecortin gene mutation (ORPHA:2148, occasional)
- PDE11A (phosphodiesterase 11A): pigmented nodular adrenocortical disease, primary, 2 (OMIM:610475)
- AFF2 (ALF transcription elongation factor 2): FRAXE intellectual disability (ORPHA:100973, frequent); FRAXE intellectual disability (OMIM:309548)
- GABBR2 (gamma-aminobutyric acid type B receptor subunit 2): Atypical Rett syndrome (ORPHA:3095, very frequent); neurodevelopmental disorder with poor language and loss of hand skills (OMIM:617903)
- SYNJ1 (synaptojanin 1): Young-onset Parkinson disease (ORPHA:2828, very rare)
- TM2D3 (TM2 domain containing 3): neurocardiorenal malformation syndrome (OMIM:621379, 3/4)
- PRKN (parkin RBR E3 ubiquitin protein ligase): Young-onset Parkinson disease (ORPHA:2828, very rare)
- FGF12 (fibroblast growth factor 12): developmental and epileptic encephalopathy, 47 (OMIM:617166, 1/2)
- HSD17B10 (hydroxysteroid 17-beta dehydrogenase 10): HSD10 mitochondrial disease (OMIM:300438)
- GBA1 (glucosylceramidase beta 1): Hereditary late-onset Parkinson disease (ORPHA:411602, occasional)
- UCHL1 (ubiquitin C-terminal hydrolase L1): Young-onset Parkinson disease (ORPHA:2828, very rare)
- TOMM40 (translocase of outer mitochondrial membrane 40): Early-onset autosomal dominant Alzheimer disease (ORPHA:1020, very frequent)
- SNCA (synuclein alpha): Hereditary late-onset Parkinson disease (ORPHA:411602, occasional); Young-onset Parkinson disease (ORPHA:2828, very rare)
- SMC1A (structural maintenance of chromosomes 1A): Atypical Rett syndrome (ORPHA:3095, very frequent)
